GO term: cellular response to mercaptoethanol
Species: Mus musculus
Database: Gene Ontology annotations
Description: Any process that results in a change in state or activity of a cell (in terms of movement, secretion, enzyme production, gene expression, etc.) as a result of a mercaptoethanol stimulus.
Identifier: GO:0072705
Synonyms: cellular response to 2-sulfanylethanol
Parent terms: is a response to mercaptoethanol; is a cellular response to alcohol
Aspect: biological process
Evidence codes: ISO sequence orthology

Genes annotated directly (1):
- Ireb2 (iron responsive element binding protein 2): involved in, ISO
